Organism: Homo sapiens
Source: ChEA3 tissue library, colon
Content: genes co-expressed with the factor in samples of this tissue

Co-expressed genes (300):
PIK3R6, MYCL, CD101, PRMT2IP, RP11-274B21.2, SMIM35, SIGLEC16, RNASE2, R3HDM2, GPR162, NAA60, WDTC1, PLEKHO1, ORAI3, TRGV8, RPL23AP1, NCKAP1L, RRN3P2, GNG2, TRGV2, ZFP92, TLR2, RNASE3, C6orf47, GAB2,
KRT72, ZSWIM8, CAPN3, CHFR, RAB43, HCG27, LILRA1, CD48, AMPD2, GFOD3P, MPEG1, RP11-384K6.6, NINJ2, IDSP1, BMF, LILRA4, KIAA0040, ABHD16A, SUSD6, MAX, IRAK3, GHRL, NCK2, ADA2, JAML,
IL10RA, VPS51, KLF13, LILRB1, ZMIZ1, ETV6, EMILIN2, KRT73, XKR7, YPEL3, RP11-231C14.6, ZCCHC18, RAB44, CACNA2D3, MRTFA, HEXA, SVIL2P, FGD2, RNPEPL1, NME8, DBNL, PIK3R5, RP11-106M3.2, MAN2A2, ERMAP,
ADAMTSL4, MAZ, SPNS1, RP11-495P10.10, CAMTA2, FCGR2B, SIGLEC22P, MOB3A, ZBED1, NUTM2A, RP11-574K11.31, KRTAP5-2, C10orf105, TBC1D2B, CD300LB, KDM6B, DOCK2, CDH23, PINK1, IFNAR2, OS9, LCP1, HLA-DMA, SLC45A4, PLCB2,
FAM231D, MYD88, EFHD2, NAMPTP1, HRH2, MS4A14, NFATC3, GTPBP1, GPR65, SIRPB2, ARAP1, ZBTB18, RP11-403P17.5, CLEC12B, SLX1B, SIGLEC10, SIGLEC14, ARHGAP27, MBD6, MGRN1, PREX1, SUN2, CYP4F29P, MTMR3, PTK2B,
WDFY4, IL6R, ITGAX, RIN3, STRIP1, COL6A4P2, HLA-DPB1, EVI2B, CTD-2207O23.3, CALHM6, P2RY13, IDS, OR8B1P, TBXAS1, N4BP1, RAPGEF1, HLA-DQB1, RP11-505K9.4, SPECC1L-ADORA2A, PTPN22, ANTXRLP1, LAPTM5, CTD-2574D22.6, NKX2-2, DENND1C,
RP4-777O23.3, RP11-248C1.3, DAPK1, ALDH3B1, LILRB2, CLEC7A, NRN1L, GAB3, NADK, CELF2, HCLS1, AC073135.8, CICP6, FAM238A, PILRA, RP11-848G14.2, VSIR, RP11-697N18.3, SASH3, CD4, RP11-192I24.1, HLA-DRB4, SLC15A3, LRP10, RXRA,
SP110, THBS3, CORO7, SIGLEC9, CD300A, CELF6, ADGRE3, RHOG, SSH2, RPL13, AL078584.1, RP3-465N24.5, H3P6, HLA-C, RAB1B, AKNA, HLA-DRA, LY86, ZNF592, TRGV3, GPR132, GNGT2, PGA5, SERTM2, LILRB3,
SPDYE18, DPYD, IKZF1, RP11-274B21.12, TNFRSF1B, C5orf67, TLR8, SIGLEC6, APBB1IP, HLA-A, ARHGEF6, CTD-2575K13.6, MGAM2, HCK, LCP2, STAT5A, RP11-69H7.2, MT1CP, MED15, TRIM17, RP4-614O4.11, MARCHF8, CPLX3, CFP, ADGRE1,
SULT1A3, VPS11, AOAH, VXN, PPP1R2P1, WDR81, AC007283.4, BTG1P1, KIF28P, GRIFIN, OR8T1P, THEMIS2, CD1D, MYO9B, SLX1A, OR5AH1P, CTXN2, PCBP2, IFI30, EEIG1, LILRP2, FAM25G, PTPRC, CLEC20A, FMNL1,
TRGV1, RP11-885B4.2, RP11-15B24.3, CD86, WASHC2EP, UCP2, RP11-481L19.2, CSPG4P13, RP11-848G14.5, RP11-74M13.5, AC144568.4, RP11-949J7.8, RP11-481L19.3, AC025263.3, RARA, AC130709.1, RP11-157L3.6, BMS1P7, AF011889.5, IFITM4P, RPSAP41, GOLGA8M, RP11-295P9.13, MOXD2P, RP11-343C2.9,
CTC-295J13.3, ENPP7P7, GPR79P, CBFA2T3, CD99P1, ENPP7P3, HMGN2P47, CD33, PDXDC1, RP1-172N19.1, MBP, LSP1, AC007228.8, CTD-2207L17.1, GIMD1, AC004381.8, PSD4, DEFB109B, DEFB131A, FGR, FURIN, NUP210P3, RP11-382B18.5, PTAFR, SPINK7

Transcription factor: ZNF710 (zinc finger protein 710)
